Organism: Homo sapiens
Source: ChEA3 tissue library, liver
Content: genes co-expressed with the factor in samples of this tissue

Co-expressed genes (300):
ZNF26, CNR2, HNRNPA1P54, SCRG1, ZNF70, ZNF100, SAG, GPATCH2, TRIM72, ZBTB8B, PCDHB1, PGBD4, ZNF268, ZNF652, CPEB1, ZDHHC15, LRRC37A, RP11-111M22.2, KIAA1210, KAT7, CHST5, RPS3AP46, RP11-350G24.2, LMO3, ZNF333,
FAM76A, CTD-2062F14.2, GCM1, LLNLF-187D8.1, GDPGP1, RPGRIP1, RP11-503N18.5, ZNF66, MS4A2, SPATA17, EFR3B, MTHFD2P1, ZNF284, DCUN1D3, GPR85, PPIL6, EMX2, ELAVL3, RP11-113I24.1, MYOG, ZNF546, MIR9-1HG, KLLN, BCDIN3D, RNASEH2B,
SFI1, AC091493.1, GRAMD4P3, DNAJB5P1, INTS6, PPM1N, UBTFL9, ZNF688, SENP2, GDAP2, PARD6B, KB-1980E6.2, SUZ12P1, ZNF506, EYA1, HMGN1P14, RP11-354K4.1, CCR4, ADRB1, FKBP9P1, RP5-994D16.11, ZSWIM1, BROX, SLC26A4, CD3G,
SYT14, PPIAL4G, CSF2RA, CACNA1A, CEP83, CRB1, FAM110D, DCLRE1C, SCUBE1, ZNF578, MYO3B, RP11-43P5.1, DPPA4, RP11-93O17.2, RAD54L2, AC083899.1, DPP6, AC008686.1, ALG14, GPALPP1, PCNX2, CD47, CELF5, TNFRSF13C, TNRC6B,
TOX4, GABBR2, C10orf67, ZNF285, RP11-358L22.2, MEIOC, RPS2P45, SERAC1, PDGFA, RP11-820K3.2, SLC25A48, ZNF426, FGF8, EXPH5, RSRC1, BAG4, IL5RA, CDKL1, SENP5, WNT3, ATXN3, RP5-928E24.4, PIAS2, RP11-455G16.1, HTATSF1P1,
STAG2, MSX1, RAD52, RP11-154D6.2, DAAM1, RBFOX3, SRGAP2B, TIAL1, ABC7-42418200C9.1, AICDA, BLTP3A, WDR36, CYCSP35, NEK8, RAD51C, RP11-435I10.5, RP11-537I16.2, CNKSR2, GRIA4, RP11-451G4.2, GBP1P1, ZNF566, ERCC4, RP11-308D16.1, SHOX,
CDC42SE1, CACNA1D, ADNP, TCEANC2, ZNF280B, CDKAL1, NMD3, FBXL17, RP11-584P21.4, PIGX, AP3B2, ANKS1B, OR7E148P, TBR1, RPS6KA5, SLC60A2P1, CEP152, ZNF638, KIN, NANOG, SLITRK2, NABP1, RP11-473P24.2, LCLAT1, ZNF440,
DDX43P1, MARCKSL1P1, SLC30A7, ERHP1, TIMM50, CDC5L, TRIML2, ZNF483, RIPPLY3, ZNF397, RBMXL3, SRGAP1, RP5-1106H14.1, ZBTB8A, PHC3, FAF2P1, KCNMB1, KHDC1, RP11-346J10.3, RP11-344N17.6, ATP5PBP7, AC009506.2, RPL3, EIF1AXP2, ZNF320,
CHCHD4P5, KRTAP5-4, RP11-185O21.1, RP11-451O18.1, SHISA9, ZNF492, AC004386.4, XKR4, ZNF8, MMACHC, NPFFR1, DR1, AP004290.1, AC104297.1, RP11-54I5.1, THAP6, LRRTM4, USF1, TRO, RP11-631M21.7, SUMO2P6, SAMD13, AFG3L2P1, ZBTB25, TNFSF13B,
RPL23A, PXYLP1, RP5-1121H13.1, RP11-117N2.2, NOP58, FAM110B, MTCYBP15, AC003002.6, PAX5, MAPK6P4, RBM22P2, DELEC1, RP3-425C14.7, CDH7, RP11-112L18.1, FBXO48, TPTE2P2, KCNJ3, RP11-477G18.1, RP11-708H21.1, ZSCAN23, UBTFL11, CCNDBP1, PAN3, RHD,
RP11-529H22.1, ZNF347, RPL9P16, RC3H1, HELB, FGF18, KPNA5, RBM14-RBM4, GNPTAB, ZNF264, RP11-346C16.1, SLC38A6, HINFP, NOP56, SMAD2, RAB2B, CFAP157, ASB18, CYP2T3P, RPL7AP64, OR52W1, RPS6P7, OR2A13P, RNASEH1, GSG1,
HINT3, DBX1, AC007790.4, TMEM236, KB-1247B1.1, ZNF570, RP11-146N23.1, RP5-862P8.3, EXOSC6, HLA-DQA1, CTD-2033A16.2, RP11-701H24.9, VDAC1P6, REV3L, AGO3, NPAP1, CFAP251, FERRY3, SBNO1, RP4-569D19.5, RP11-169L17.3, LDHAL6CP, GRM3, NIFKP4, BTF3L4P1

Transcription factor: ZNF527 (zinc finger protein 527)
